Disease: lung cancer
Species: Mus musculus
Database: Alliance of Genome Resources disease annotations
Description: A respiratory system cancer that is located in the lung.
Identifier: DOID:1324
Synonyms: cancer of lung; cancer of the lung; lung cancers; MAP3K8-RELATED CONDITION; PPP2R1B-RELATED CONDITION; pulmonary cancer
Parent terms: is a respiratory system cancer; is a Lung Neoplasms
Child terms with annotated genes: bronchus cancer (426); lung carcinoma (441); pulmonary blastoma (3); adenosquamous lung carcinoma (1); pulmonary neuroendocrine tumor (3)
Further genes annotated only to more specific terms: 353
Evidence codes: IEA electronic annotation; TAS traceable author statement

Associated genes (177):
- Ezh2 (enhancer of zeste 2 polycomb repressive complex 2 subunit): implicated via orthology, IEA based on EZH2 (Hsa)
- Mbd1: implicated via orthology, IEA based on MBD1 (Hsa)
- Fgf9: implicated, TAS (Tg(tetO-Fgf9,-EGFP)#Dor) PMID:23867472
- Msh2: implicated via orthology, IEA based on MSH2 (Hsa)
- Map3k8: implicated via orthology, IEA based on MAP3K8 (Hsa)
- Rnaset2a (ribonuclease T2A): implicated via orthology, IEA based on RNASET2 (Hsa)
- Xrcc1: implicated via orthology, IEA based on XRCC1 (Hsa)
- Kdm4b: marker via orthology, IEA based on KDM4B (Hsa)
- Trit1: implicated via orthology, IEA based on MOD5 (Sce)
- Sftpb: marker via orthology, IEA based on SFTPB (Hsa)
- Axin1 (axin 1): marker via orthology, IEA based on AXIN1 (Hsa) | implicated via orthology, IEA based on AXIN1 (Hsa)
- Map2k4: implicated via orthology, IEA based on MAP2K4 (Hsa)
- Azgp1 (alpha-2-glycoprotein 1, zinc): implicated via orthology, IEA based on AZGP1 (Hsa)
- Chd4 (chromodomain helicase DNA binding protein 4): implicated via orthology, IEA based on CHD4 (Hsa)
- Iqsec1: implicated via orthology, IEA based on IQSEC1 (Hsa)
- Braf: implicated via orthology, IEA based on BRAF (Hsa)
- Kdm4a: marker via orthology, IEA based on KDM4A (Hsa)
- Csf1r: marker via orthology, IEA based on CSF1R (Hsa) | implicated via orthology, IEA based on CSF1R (Hsa)
- Slco1b2: marker via orthology, IEA based on SLCO1B3 (Hsa)
- Slc67a1: implicated via orthology, IEA based on SLC67A1 (Hsa)
- Kif11 (kinesin family member 11): implicated via orthology, IEA based on CIN8 (Sce)
- Chrna3: implicated via orthology, IEA based on CHRNA3 (Hsa)
- Myc: marker via orthology, IEA based on MYC (Hsa)
- Tes: implicated via orthology, IEA based on TES (Hsa)
- Hilpda: implicated via orthology, IEA based on HILPDA (Hsa)
- Trp63 (transformation related protein 63): implicated via orthology, IEA based on TP63 (Hsa)
- Mat2a: implicated via orthology, IEA based on MAT2A (Hsa)
- Chrna7: implicated via orthology, IEA based on CHRNA7 (Hsa)
- Chrna5: implicated via orthology, IEA based on CHRNA5 (Hsa)
- Gstm2: implicated via orthology, IEA based on GSTM1 (Hsa)
- Gpx1: implicated via orthology, IEA based on GPX1 (Hsa)
- Fasn: marker via orthology, IEA based on FASN (Hsa)
- Lrp1b: implicated via orthology, IEA based on LRP1B (Hsa)
- Acsl3: marker via orthology, IEA based on ACSL3 (Hsa)
- Prdm1: marker via orthology, IEA based on PRDM1 (Hsa)
- Igf1r: implicated via orthology, IEA based on IGF1R (Hsa)
- Col10a1: implicated via orthology, IEA based on COL10A1 (Hsa)
- Foxa1 (forkhead box A1): implicated via orthology, IEA based on FOXA1 (Hsa)
- Ercc6: implicated via orthology, IEA based on ERCC6 (Hsa)
- Nos2: implicated via orthology, IEA based on NOS2 (Hsa)
- Irf1: implicated via orthology, IEA based on IRF1 (Hsa)
- Src: implicated via orthology, IEA based on SRC (Hsa)
- Itgav: implicated via orthology, IEA based on ITGAV (Hsa)
- Ttr: marker via orthology, IEA based on TTR (Hsa)
- Ace: implicated via orthology, IEA based on ACE (Hsa)
- Mbd4: implicated via orthology, IEA based on MBD4 (Hsa)
- Idh2: implicated via orthology, IEA based on IDH2 (Hsa)
- Irs4: implicated via orthology, IEA based on IRS4 (Hsa)
- Cdkn1c: implicated via orthology, IEA based on Cdkn1c (Rno) | marker via orthology, IEA based on Cdkn1c (Rno)
- Mir193a: implicated via orthology, IEA based on MIR193A (Hsa)
- Ca12: implicated via orthology, IEA based on CA12 (Hsa) | marker via orthology, IEA based on CA12 (Hsa)
- Sox30: implicated via orthology, IEA based on SOX30 (Hsa)
- Dab2ip: implicated via orthology, IEA based on DAB2IP (Hsa)
- Cyp1a1: implicated via orthology, IEA based on CYP1A1 (Hsa)
- Mef2d: marker via orthology, IEA based on MEF2D (Hsa)
- Arid2 (AT-rich interaction domain 2): implicated via orthology, IEA based on ARID2 (Hsa)
- Ccl22: marker via orthology, IEA based on CCL22 (Hsa)
- Xrn2: implicated via orthology, IEA based on XRN2 (Hsa)
- Pagr1a: implicated via orthology, IEA based on PAGR1 (Hsa)
- Trpc7: implicated via orthology, IEA based on TRPC7 (Hsa)
- Pot1b: implicated via orthology, IEA based on POT1 (Hsa)
- Mmp3: marker via orthology, IEA based on MMP3 (Hsa)
- Mir423: implicated via orthology, IEA based on MIR423 (Hsa)
- Trpc4: implicated via orthology, IEA based on TRPC4 (Hsa)
- Tnc: marker via orthology, IEA based on TNC (Hsa)
- Robo1: implicated, TAS (Robo1<tm1Phr>) PMID:15374951
- Nod2 (nucleotide-binding oligomerization domain containing 2): implicated via orthology, IEA based on NOD2 (Hsa)
- Fasl (Fas ligand): implicated via orthology, IEA based on FASLG (Hsa)
- Prkn: implicated via orthology, IEA based on PRKN (Hsa)
- Cxcr4: marker via orthology, IEA based on CXCR4 (Hsa)
- Cyp2a5: implicated via orthology, IEA based on CYP2A6 (Hsa)
- Gata1: marker via orthology, IEA based on GATA1 (Hsa)
- Mpo: implicated via orthology, IEA based on MPO (Hsa)
- Atr: implicated via orthology, IEA based on ATR (Hsa)
- Ncoa6: implicated via orthology, IEA based on NCOA6 (Hsa)
- Rnaset2b: implicated via orthology, IEA based on RNASET2 (Hsa)
- Mbl2: implicated via orthology, IEA based on MBL2 (Hsa)
- Ddr2: implicated via orthology, IEA based on DDR2 (Hsa)
- Mir152: marker via orthology, IEA based on MIR152 (Hsa)
- Ppp2r1b (protein phosphatase 2, regulatory subunit A, beta): implicated via orthology, IEA based on PPP2R1B (Hsa)
- Cyp24a1 (cytochrome P450, family 24, subfamily a, polypeptide 1): implicated via orthology, IEA based on CYP24A1 (Hsa) | marker via orthology, IEA based on CYP24A1 (Hsa)
- Calr: marker via orthology, IEA based on CALR (Hsa)
- Rac1 (Rac family small GTPase 1): implicated via orthology, IEA based on RAC1 (Hsa)
- Cftr: implicated via orthology, IEA based on CFTR (Hsa)
- Setdb1: implicated via orthology, IEA based on SETDB1 (Hsa)
- Recql: implicated via orthology, IEA based on RECQL (Hsa)
- Nat2: implicated via orthology, IEA based on NAT2 (Hsa)
- Erbb2: implicated via orthology, IEA based on ERBB2 (Hsa)
- Mir222 (microRNA 222): implicated via orthology, IEA based on MIR222 (Hsa)
- Cttn: implicated via orthology, IEA based on CTTN (Hsa)
- Srsf6: marker via orthology, IEA based on SRSF6 (Hsa)
- Ercc5: marker via orthology, IEA based on ERCC5 (Hsa)
- Egfr: implicated via orthology, IEA based on EGFR (Hsa)
- Hbb-b2 (hemoglobin, beta adult minor chain): marker via orthology, IEA based on HBB (Hsa)
- Myd88: implicated via orthology, IEA based on MYD88 (Hsa)
- Hs3st2: implicated via orthology, IEA based on HS3ST2 (Hsa)
- Nfkb1: marker via orthology, IEA based on NFKB1 (Hsa)
- Foxm1: implicated, TAS (Foxm1<tm1Rhc>) PMID:21199796
- Mir744: implicated via orthology, IEA based on MIR744 (Hsa)
- Sult1a1: implicated via orthology, IEA based on SULT1A1 (Hsa)
- Dnmt1: marker via orthology, IEA based on DNMT1 (Hsa)
- Mmp1a: implicated via orthology, IEA based on MMP1 (Hsa)
- Pole: implicated via orthology, IEA based on POLE (Hsa); IEA based on POL2 (Sce)
- Fgfr2: implicated via orthology, IEA based on FGFR2 (Hsa)
- Cyp2a22: implicated via orthology, IEA based on CYP2A6 (Hsa)
- Hbb-bs: marker via orthology, IEA based on HBB (Hsa)
- Xpc: implicated, TAS (Xpc<tm1Ecf>) PMID:16141330 | implicated via orthology, IEA based on XPC (Hsa)
- Mpzl3: implicated via orthology, IEA based on MPZL3 (Hsa)
- Rad52: implicated via orthology, IEA based on RAD52 (Hsa)
- Ccng1 (cyclin G1): marker via orthology, IEA based on CCNG1 (Hsa)
- Chrnb4: implicated via orthology, IEA based on CHRNB4 (Hsa)
- Gstm3: implicated via orthology, IEA based on GSTM1 (Hsa)
- Trp73: implicated via orthology, IEA based on TP73 (Hsa)
- Mlh1: implicated via orthology, IEA based on MLH1 (Hsa)
- Hbb-b1: marker via orthology, IEA based on HBB (Hsa)
- Esco2: marker via orthology, IEA based on ESCO2 (Hsa)
- Fosl2 (fos-like antigen 2): implicated via orthology, IEA based on FOSL2 (Hsa)
- Mmp1b: implicated via orthology, IEA based on MMP1 (Hsa)
- Tpr: implicated via orthology, IEA based on MLP1 (Sce), MLP2 (Sce)
- Cks1brt: implicated via orthology, IEA based on CKS1 (Sce)
- Tert: marker via orthology, IEA based on TERT (Hsa)
- Dnmt3b: marker via orthology, IEA based on DNMT3B (Hsa)
- Mki67: marker via orthology, IEA based on MKI67 (Hsa)
- Cdkn1b: marker via orthology, IEA based on Cdkn1b (Rno)
- Pot1a: implicated via orthology, IEA based on POT1 (Hsa)
- Comt: implicated via orthology, IEA based on COMT (Hsa)
- Wt1: marker via orthology, IEA based on WT1 (Hsa)
- Rbm10: implicated via orthology, IEA based on RBM10 (Hsa)
- Ctnnb1: marker via orthology, IEA based on CTNNB1 (Hsa)
- Dagla: implicated via orthology, IEA based on DAGLA (Hsa)
- Gstm1: implicated via orthology, IEA based on GSTM1 (Hsa)
- Mir136: implicated via orthology, IEA based on MIR136 (Hsa)
- Sf3b4: implicated via orthology, IEA based on SF3B4 (Hsa)
- Stim1: implicated via orthology, IEA based on STIM1 (Hsa)
- Hbb-bt: marker via orthology, IEA based on HBB (Hsa)
- Alx4 (aristaless-like homeobox 4): implicated via orthology, IEA based on ALX4 (Hsa)
- Cks1b: implicated via orthology, IEA based on CKS1 (Sce)
- Ireb2: implicated via orthology, IEA based on IREB2 (Hsa)
- Sox9: implicated via orthology, IEA based on SOX9 (Hsa) | marker via orthology, IEA based on SOX9 (Hsa)
- Sod2: implicated via orthology, IEA based on SOD2 (Hsa)
- Dvl3: implicated via orthology, IEA based on DVL3 (Hsa)
- Nat1: implicated via orthology, IEA based on NAT2 (Hsa)
- Ccdc116: implicated via orthology, IEA based on CCDC116 (Hsa)
- Hnrnpl: implicated via orthology, IEA based on HNRNPL (Hsa)
- Shox2: implicated via orthology, IEA based on SHOX2 (Hsa)
- Ptpn11: implicated via orthology, IEA based on PTPN11 (Hsa)
- Hp: marker via orthology, IEA based on Hp (Rno)
- Gstm6: implicated via orthology, IEA based on GSTM1 (Hsa)
- Cblb: implicated via orthology, IEA based on CBLB (Hsa)
- Mcl1: implicated via orthology, IEA based on MCL1 (Hsa)
- Nfkbia: implicated via orthology, IEA based on NFKBIA (Hsa)
- Gstt1: implicated via orthology, IEA based on GSTT1 (Hsa)
- Dnmt3a: marker via orthology, IEA based on DNMT3A (Hsa)
- Fut7 (fucosyltransferase 7): marker via orthology, IEA based on FUT7 (Hsa)
- Il1r2: implicated via orthology, IEA based on IL1R2 (Hsa)
- Col6a5: implicated via orthology, IEA based on COL6A5 (Hsa)
- Gc: marker via orthology, IEA based on GC (Hsa)
- Nf2: implicated via orthology, IEA based on NF2 (Hsa)
- Axin2: implicated via orthology, IEA based on AXIN2 (Hsa)
- Cyp2a12: implicated via orthology, IEA based on CYP2A6 (Hsa)
- Mir494: implicated via orthology, IEA based on MIR494 (Hsa)
- Adam28: implicated via orthology, IEA based on ADAM28 (Hsa)
- Rtel1: implicated via orthology, IEA based on RTEL1 (Hsa)
- Rictor: implicated via orthology, IEA based on RICTOR (Hsa)
- Pik3ca: implicated via orthology, IEA based on PIK3CA (Hsa)
- Ptgs2: implicated via orthology, IEA based on Ptgs2 (Rno)
- Cyp2a4: implicated via orthology, IEA based on CYP2A6 (Hsa)
- Mir31: marker via orthology, IEA based on MIR31 (Hsa)
- Tesl1: implicated via orthology, IEA based on TES (Hsa)
- Casp8: implicated via orthology, IEA based on CASP8 (Hsa)
- Cks2 (CDC28 protein kinase regulatory subunit 2): implicated via orthology, IEA based on CKS1 (Sce)
- Gpx3 (glutathione peroxidase 3): marker via orthology, IEA based on GPX3 (Hsa)
- Hbb-bh2 (hemoglobin beta, bh2): marker via orthology, IEA based on HBB (Hsa)
- Mir122: marker via orthology, IEA based on MIR122 (Hsa)
- Nat3: implicated via orthology, IEA based on NAT2 (Hsa)
- Kras: implicated, TAS (Kras<tm3Tyj>) PMID:11323676; TAS (Kras<tm4Tyj>) PMID:24430184; TAS (Kras<tm2Tyj>) PMID:18493606; 7 more | marker via orthology, IEA based on KRAS (Hsa)
- Clptm1l: implicated via orthology, IEA based on CLPTM1L (Hsa)
